Tor2a
Mus musculus, miEAA, NPInter mature

microRNAs (25):
mmu-miR-125a-3p, mmu-miR-125b-2-3p, mmu-miR-20a-3p, mmu-miR-23a-3p, mmu-miR-23b-3p, mmu-miR-24-1-5p, mmu-miR-291a-3p, mmu-miR-294-3p, mmu-miR-295-3p, mmu-miR-302a-3p, mmu-miR-302b-3p, mmu-miR-302d-3p, mmu-miR-351-5p, mmu-miR-484, mmu-miR-5124b, mmu-miR-6361, mmu-miR-6369, mmu-miR-6410, mmu-miR-6413, mmu-miR-665-3p, mmu-miR-670-3p, mmu-miR-672-5p, mmu-miR-676-3p, mmu-miR-690, mmu-miR-876-3p
